Gene set: Germ_layer
Species: Homo sapiens
Database: Enrichr library Jensen TISSUES
Set type: genes or proteins expressed in a tissue or cell type
Resource: http://tissues.jensenlab.org/

Genes (10):
FOXJ1, FUT4, GATA3, KLF4, LIN28A, PAX8, POU5F1, SOX2, UTF1, WNT8A
